Organism: Homo sapiens
Source: ChEA3 tissue library, skin
Content: genes co-expressed with the factor in samples of this tissue

Co-expressed genes (300):
VGLL1 GAST AP1M2 DHRS1 CDA RAET1G VAMP8 GJB5 SAA2-SAA4 SAA4 RAET1L RP11-296A16.1 IFI27 AC096579.13 MRGPRX3 AL590763.16 TMEM265 TMEM40 PDZK1IP1 IGFL1 UPK2 SPMIP9 XXBAC-BPG181B23.6 CYP2J2 TSTD1
OR7E91P ANXA8 TREML1 SLAMF9 OR7E62P MYBPHL SLC2A9 PRR15L DSCAM CPA5 CCR3 FXYD3 SIRPB2 SUGCT RABGGTA SMIM22 ROMO1 DQX1 BCAP31 EIF6 LYLDT1 SAA2 OR4D2 ELL3 CAMP
S100A11 PI3 DUSP13B ANXA8L1 HSF2BP CYB5R1 CARD17P DUSP14 IL20RB OR52K3P SPRR2C HOXC13 RP11-411B6.6 B3GNT3 EFNA1 SLPI HMOX2 UBE2L6 MRPL24 S100A12 OAS1 RP4-539M6.19 ECE2 CA2 CDIP1
ELOB BTG4 PPCDC GPR87 GRPEL1 KDF1 PSME1 S100A10 PGLYRP4 EIF3K CKMT1A CIAPIN1 TREM2 SVOPL PGAP2 CDH16 SLC22A14 RP1-186E20.1 CH507-42P11.2 HLA-DOB RPS19 BAK1 LCE3C OR5A1 PRR13
FAM25C BTNL2 GSTP1 OCIAD2 NR2C2AP USP18 OR5A2 BIK TUBA4A COXFA4L3 OTUB1 APEX2 S100A8 AL591704.7 AGTRAP ORMDL2 ELOVL1 ALAS1 NSFL1C UQCC2 JMJD7 NOP10 CKMT1B RPS26 ATP6V1F
HTR3D COX6A1 SAA1 KRTCAP3 FDPS RAB25 CCL4 COX6B1 CETN1 S100A16 WFDC10B GALNT14 GNA15 SELENOW RPL36 PRDX5 MRPS18A ACY1 IFITM1 RP11-544M22.13 TRIML1 CYP27B1 MRGPRX4 PSENEN UQCR10
NDUFA7 BPIFB3 OR5M11 GOLT1A GLRA4 GM2A OR2AK2 SARS1 TSPAN1 HMCES STYXL1 PPY HOXA1 POLR1C IFI30 SYTL3 GJA8 PLEK2 NLRP13 PSKH2 WHR1 CCDC51 C19orf53 UFD1 DASS-161H22.6
S100A14 STARD5 APOBEC3H KIR2DP1 RAB38 MANBAL SPRR2D GOT1 ATP6V1G2-DDX39B AUP1 NOP16 PRDX2 CDK5RAP1 MRPL2 NUP210P1 OR10G1P SYCE3 KPNA7 TAS2R60 BLNK DYNLRB1 AP1G2 RP11-402G3.3 RHOD NPM3
PADI3 CNKSR1 RAE1 TMEM258 FAM47B OR52J3 KRTDAP TMEM253 RANGRF SERPINA6 OR10H5 SLC38A5 ZBED2 AC084121.17 HMGCL C11orf52 CALR3 ULBP2 TUBAL3 ERP29 SLC50A1 BST2 IGFL2 POLR1H COX14
SPATA32 KRTAP21-2 SEC23B UGT1A6 ECH1 TMBIM1 POLR2I ZP3 NDUFB9 UBL5 WNT7A DIRC3 NUTF2 RP4-742C19.12 FGF11 CD1D FKBPL TGM4 HOMEZ ATP5MC1 PI4K2A INPP5D COPZ1 OR5D16 POM121L2
SHLD1 TRIM21 XDH INTS9 MKRN2OS C1orf74 ODF4 SNU13 ERAL1 OR5H7P GKN1 PARS2 SMIM26 TM9SF4 CNDP2 OR52E8 ZNF691 SLC44A3-AS1 PRRG2 PRSS3 LAMTOR2 TRIM16 ADIPOR1 TPI1 LGALS9B
TRAJ48 MST1R TRAPPC3 PRKAG1 TRAPPC1 CHMP4A ISG20 MAPKAPK3 OR4K5 PSMC4 SCNM1 RNASEH2CP1 RPP25L MIF4GD GREP1 M1AP MCRS1 CPA2 ATOX1 HES2 OR7E10P OR4E2 OR10P1 OR2T11 MTNR1B

Transcription factor: ZFP57 (ZFP57 zinc finger protein)
